# BFTC-905

Organism: Homo sapiens
Source: Harmonizome dataset Sanger Dependency Map Cancer Cell Line Proteomics
Set type: cell line
Association: gene-cell line associations by differential expression of genes across cell lines
Measurement: protein expression by mass spectrometry

cell line derived from Bladder Carcinoma Tumour (Cell Model Passports, SIDM00989)

Higher abundance (97):
AAAS AATF ABT1 AFG3L2 AHCTF1 ATAD1 ATP1B3 BANF1 BCS1L BRIX1 C11orf98 CCDC59 CLPB COQ9 CYB5B CYC1 DCAF13 DDX10 DDX18 DDX47 DDX50 DDX52 DDX54 DHCR7 DHX33
DKC1 DNAJC19 EBNA1BP2 ERC1 ESF1 FTSJ3 GCLC GLUD1 GNL2 GOT2 HEATR1 HMGA2 HNRNPUL2 HPDL HSPD1 IDH3B IMP3 IMP4 KRR1 LRPPRC LYAR MYBBP1A NDUFS5 NGDN NIFK
NLE1 NOC2L NOC3L NOC4L NOL10 NOL6 NOL7 NOLC1 NOP14 NUP35 OPA1 PDCD11 PDPR PEX19 PFKL PIGO PPT1 PUM3 PUS1 RLF RPS19BP1 RRP12 RRP1B RRP36 RRP7A
RSL1D1 SART1 SLTM SNORA49 SRGAP2 STOML2 TBL3 TCOF1 TFAM TRIT1 TRMT11 TXNIP UBR4 UTP15 UTP18 VAMP5 VPS37C WDR36 WDR43 WDR46 ZMPSTE24 ZNF644

Lower abundance (99):
- LOC100422168
- MASTL (microtubule associated serine/threonine kinase like)
- CASP3 (caspase 3)
- PRRC1 (proline rich coiled-coil 1)
- PPP1R12BP1 (protein phosphatase 1 regulatory subunit 12B pseudogene 1)
- COL15A1 (collagen type XV alpha 1 chain)
- EIF4G3 (eukaryotic translation initiation factor 4 gamma 3)
- NLGN1 (neuroligin 1)
- DNAJC17 (DnaJ heat shock protein family (Hsp40) member C17)
- YTHDF2 (YTH N6-methyladenosine RNA binding protein F2)
- COPS3 (COP9 signalosome subunit 3)
- GMFB (glia maturation factor beta)
- ARFGEF2 (ARF guanine nucleotide exchange factor 2)
- EIF2A (eukaryotic translation initiation factor 2A)
- SKA3 (spindle and kinetochore associated complex subunit 3)
- SET (SET nuclear proto-oncogene)
- THOP1 (thimet oligopeptidase 1)
- ZFP36L1 (ZFP36 like 1 zinc finger CCCH-type)
- BTAF1 (B-TFIID TATA-box binding protein associated factor 1)
- RBM12 (RNA binding motif protein 12)
- LPP (LIM domain containing preferred translocation partner in lipoma)
- ADK (adenosine kinase)
- OTUD4 (OTU deubiquitinase 4)
- PRPSAP1 (phosphoribosyl pyrophosphate synthetase associated protein 1)
- NRBP1 (nuclear receptor binding protein 1)
- RNF20 (ring finger protein 20)
- PHRF1 (PHD and ring finger domains 1)
- HSP90AA4P (heat shock protein 90 alpha family class A member 4, pseudogene)
- GALK1 (galactokinase 1)
- LIMS1 (LIM zinc finger domain containing 1)
- EIF1AX (eukaryotic translation initiation factor 1A X-linked)
- POLR3D (RNA polymerase III subunit D)
- CDNF (cerebral dopamine neurotrophic factor)
- ADISSP (adipose secreted signaling protein)
- PPIL4 (peptidylprolyl isomerase like 4)
- CUL5 (cullin 5)
- CRYBG1 (crystallin beta-gamma domain containing 1)
- IL13RA1 (interleukin 13 receptor subunit alpha 1)
- RBM3 (RNA binding motif protein 3)
- NAA15 (N-alpha-acetyltransferase 15, NatA auxiliary subunit)
- PSMB3 (proteasome 20S subunit beta 3)
- NPEPL1 (aminopeptidase like 1)
- USP15 (ubiquitin specific peptidase 15)
- SLC20A2 (solute carrier family 20 member 2)
- VPS25 (vacuolar protein sorting 25 homolog)
- NOSIP (nitric oxide synthase interacting protein)
- PEPD (peptidase D)
- BCKDHB (branched chain keto acid dehydrogenase E1 subunit beta)
- SSNA1 (SS nuclear autoantigen 1)
- GSPT2 (G1 to S phase transition 2)
- KLC1 (kinesin light chain 1)
- EPS8 (EGFR pathway substrate 8, signaling adaptor)
- TOM1 (target of myb1 membrane trafficking protein)
- UBE2E1 (ubiquitin conjugating enzyme E2 E1)
- COQ8B (coenzyme Q8B)
- PARD6B (par-6 family cell polarity regulator beta)
- DCPS (decapping enzyme, scavenger)
- ANAPC1 (anaphase promoting complex subunit 1)
- TFG (trafficking from ER to golgi regulator)
- SPTY2D1 (SPT2 chromatin protein domain containing 1)
- MSK32
- PSMD9 (proteasome 26S subunit, non-ATPase 9)
- STXBP1 (syntaxin binding protein 1)
- AFG2A (AAA ATPase AFG2A)
- SMAP1 (small ArfGAP 1)
- TPM4 (tropomyosin 4)
- TUBA4B (tubulin alpha 4b)
- OTULIN (OTU deubiquitinase with linear linkage specificity)
- MAP4 (microtubule associated protein 4)
- DCUN1D1 (defective in cullin neddylation 1 domain containing 1)
- PPP2R5D (protein phosphatase 2 regulatory subunit B'delta)
- PRCP (prolylcarboxypeptidase)
- DYNLRB1 (dynein light chain roadblock-type 1)
- OGFR (opioid growth factor receptor)
- SNX6 (sorting nexin 6)
- AP1M1 (adaptor related protein complex 1 subunit mu 1)
- SNX2 (sorting nexin 2)
- GINS1 (GINS complex subunit 1)
- HINT1 (histidine triad nucleotide binding protein 1)
- TXNDC9 (thioredoxin domain containing 9)
- GLMP (glycosylated lysosomal membrane protein)
- TSNAX (translin associated factor X)
- PABPC1 (poly(A) binding protein cytoplasmic 1)
- CLMP (CXADR like cell adhesion molecule)
- SAE1 (SUMO1 activating enzyme subunit 1)
- STRN4 (striatin 4)
- SPATA16 (spermatogenesis associated 16)
- DBNL (drebrin like)
- UBA2 (ubiquitin like modifier activating enzyme 2)
- ASCC2 (activating signal cointegrator 1 complex subunit 2)
- ACTA2 (actin alpha 2, smooth muscle)
- CCDC9 (coiled-coil domain containing 9)
- MIR3179-1 (microRNA 3179-1)
- PRKAG1 (protein kinase AMP-activated non-catalytic subunit gamma 1)
- AP3B1 (adaptor related protein complex 3 subunit beta 1)
- CMTR1 (cap methyltransferase 1)
- CCDC73 (coiled-coil domain containing 73)
- NAPA (NSF attachment protein alpha)
- PRMT6 (protein arginine methyltransferase 6)

Link: https://cellmodelpassports.sanger.ac.uk/passports/SIDM00989
